Organism: Saccharomyces cerevisiae S288C
Source: Gene Ontology annotations
Aspect: molecular function
Evidence codes: IEA electronic annotation; IMP mutant phenotype

Genes annotated directly (2):
- ATG26 (sterol 3-beta-glucosyltransferase): enables, IEA
- GPI19 (phosphatidylinositol N-acetylglucosaminyltransferase GPI19): contributes to, IMP PMID:16278447

Further genes annotated to more specific terms (22):
- ALG13 (N-acetylglucosaminyldiphosphodolichol N-acetylglucosaminyltransferase catalytic subunit ALG13)
- ALG14 (N-acetylglucosaminyldiphosphodolichol N-acetylglucosaminyltransferase anchoring subunit ALG14)
- ALG5 (dolichyl-phosphate beta-glucosyltransferase)
- CHS1 (chitin synthase CHS1)
- CHS2 (chitin synthase CHS2)
- CHS3 (chitin synthase CHS3)
- FKS1 (1,3-beta-D-glucan synthase)
- FKS3 (putative 1,3-beta-D-glucan synthase)
- GLG1 (glycogenin glucosyltransferase GLG1)
- GLG2 (glycogenin glucosyltransferase GLG2)
- GNT1 (glucose N-acetyltransferase)
- GPI1 (phosphatidylinositol N-acetylglucosaminyltransferase)
- GPI15 (phosphatidylinositol N-acetylglucosaminyltransferase GPI15)
- GPI2 (phosphatidylinositol N-acetylglucosaminyltransferase)
- GSC2 (1,3-beta-glucan synthase GSC2)
- GSY1 (glycogen (starch) synthase GSY1)
- GSY2 (glycogen (starch) synthase GSY2)
- KRE5 (Kre5p)
- SPT14 (phosphatidylinositol N-acetylglucosaminyltransferase SPT14)
- TPS1 (alpha,alpha-trehalose-phosphate synthase (UDP-forming) TPS1)
- TPS3 (trehalose 6-phosphate synthase/phosphatase complex subunit)
- TSL1 (trehalose 6-phosphate synthase/phosphatase complex subunit)

GO term: UDP-glycosyltransferase activity
Catalysis of the transfer of a glycosyl group from a UDP-sugar to a small hydrophobic molecule.
Identifier: GO:0008194
Parent terms: is a glycosyltransferase activity
Child terms with annotated genes: acetylglucosaminyltransferase activity (11); UDP-glucosyltransferase activity (13)
